Organism: Gallus gallus
Source: miRDB v6.0
Method: targets predicted by MirTarget, scored from 50 to 100; a score above 80 is most likely real

Predicted targets, score 80 to 90 (188):
ACKR3, ADAMTS5, ADAMTS6, ADCY3, ADD3, ADGRL2, ALDH5A1, AMH, ANGPT1, ANKRD27, APLP2, ARHGAP42, ARHGAP6, ASB2, ASIC1, ASIC2, ASXL2, ATRN, ATRX, ATXN1L, BIRC6, BLOC1S6, BMP4, C2orf69, CACNA2D2,
CALHM2, CASKIN1, CCDC173, CDH18, CDKL5, CELF6, CEP128, CFAP57, CH25H, CHSY1, CIP2A, CLCN1, CLINT1, CLSTN2, CLUH, CNIH3, COMMD10, CPTP, CREB3L2, CSMD3, CSRNP1, DCP2, DDX17, DDX60, DPH6,
DUSP16, DUSP7, EGFR, EGLN3, ERN1, FAM46D, FBXL14, FGFR2, FOXP1, GABRA4, GAD2, GLCCI1, GLTSCR1L, GNG12, GPD1L, GRIN2A, HCFC2, HGF, HOOK3, HOXA11, HOXB3, HOXD8, HPCAL1, HSD17B3, HSPB3,
HTR2C, IGDCC3, ITPK1, JAKMIP2, JMJD1C, KCNK10, KIF11, KIF26A, KIF26B, KIF3B, KLF3, KLHL20, KSR2, LARGE1, LEMD3, LEO1, LMLN, LMO3, LMX1B, LOC121106449, LOC420770, LRP11, LRP6, LRRFIP1, LSM12,
MAGI1, MAPKAPK2, MARCHF7, MLLT1, MTM1, NAA15, NBEA, NCAM2, NCSTN, NEURL1B, NFATC1, NFIB, NMD3, NRXN1, NSUN7, NTAN1, NTM, OSBPL3, OSBPL8, PAPD5, PCBP3, PCDH10, PCDH11X, PDGFB, PEAK1,
PFKFB3, PHF6, PHTF2, PLEKHM3, PLPPR5, PRKAR2B, PRKD1, PTPRK, PTPRR, RABL3, RAP1A, RASSF9, RBFOX1, RER1, RIPPLY2, RIT2, RNF138, ROBO2, RSBN1L, RWDD3, RXFP2, SCN2B, SCUBE1, SLAIN2, SLC25A37,
SLC2A9, SLC35F5, SLITRK1, SLX4IP, SNCA, SORCS3, SRGAP2, SSH2, SSR1, ST8SIA2, STAG2, STAG3, SUSD4, SV2B, SYNE3, SYNGR1, TBP, TEAD1, TECRL2, THRB, TMEM200B, TMPRSS6, TNFSF13B, TNPO1, TNRC18,
TPPP, TTYH3, UBE2G1, UHRF1BP1L, USP12-like, UTP14A, VMO1, VSNL1, WDR44, WWP1, XPOT, ZBTB44, ZDHHC4

Predicted targets, score 90 to 100 (298):
GSK3A, TAF4B, FAM126B, SPPL3, ZBTB18, MFSD14A, COPS7A, ZDHHC8, SGCB, METTL4, MARCHF2, KCTD1, UBE2H, GABRA2, TGFBR2, SLC7A13, DRP2, TCF7L2, LIN7C, ATXN1, UHRF1, KLF15, FLI1, SCN3A, MTMR3,
EMP1, EPB41L1, ZZZ3, TMEM178B, FRMD6, SLC44A1, SFMBT1, STRIP1, GPATCH3, PPP1R3D, MAP4K5, GABRB3, GULP1, CD69L, GAD1, FGFRL1, TAFA1, CLVS2, ARL8A, ARK2N, FGL2, FEZF2, ELAVL4, ETV1, SLC4A10,
KIAA1671, DUSP8, BCL6, GMEB1, PLXNA2, GSKIP, HDAC4, IRX5, PUM1, ARHGAP21, UVRAG, SLITRK6, NPW, ATN1, KCNQ1, KCNJ6, KPNA1, EDIL3, OSBPL6, PRDM11, EPS8, EPHA5, MBNL2, ZNF608, ZFHX3,
ONECUT2, ADAM23, ABHD2, UNK, ZBTB20, ENSA, ZC3H12C, PPP3R1, LARP4, CNKSR2, CYTH3, USP3, SAMD4A, TMEM106B, CEP104, BRSK1, SLC24A2, TRABD, KLF7, KALRN, ZBTB2, HOXA9, LARP1, ZFPM2, SUSD6,
TMOD2, INSYN1, ADAM11, MYO16, PAIP1, SHOC2, BNIP3L, TENT5A, IRF2BP2, INPP5A, PDE10A, ARHGEF9, SPRY1, FAN1, HDIP1, ZFYVE1, SLC6A6, DLG3, KDM6A, KLHL4, KANSL1L, MTMR10, SLC4A5, DIRC2, NOTO,
ZNF236, ROCK2, SLC8A1, ARHGEF11, PACSIN1, ZCCHC24, FADD, CABIN1, DENND4C, KCNH5, KCNMB2, NPTN, GRID1, GRIK4, GPCPD1, DMAP1, UBR3, PIN1, RERG, PRDM15, RC3H2, PCDH9, C1QL3, PEX13, RAB11FIP3,
GRID2, TNK2, INO80D, ZNF536, EML5, C16orf52, PSD2, EP300, ZNF384, EVI5, AFF4, FRMPD4, BNC2, BMPR1B, FRS2, OSBP2, GZF1, LOC101748553, SSBP2, KIF3C, MFSD9, NR4A3, WWC3, VGLL3, WDR33,
TJP1, DNM1, PTPRB, RPS6KB1, RBM20, EFHC2, FGFR3, THAP1, KIF13A, SLC13A4, STARD13, RASSF8, CNOT6L, PRKX, BDNF, PATL1, HCN1, PAPPA, KBTBD3, KANSL3, BRWD3, CDPF1, FYN, PRKCD, CFLAR,
SGMS1, SEMA5B, ZBTB10, RBM47, CRTC1, UNC5D, CRBN, ARHGAP44, LRIG1, PCGF2, TMEM47, RC3H1, SMAP1, MEF2A, LZTS3, NPAS3, PCGF3, BHLHE40, FSTL3, GRAMD1B, MUC13, GRHL1, SGCD, ATP2B4, EFR3A,
PRKAR2A, TMCC1, MSI2, CAMK1D, IQSEC1, CADM2, NFAT5, TCF20, SCN2A, PDE3A, PITX2, MGLL, ZSWIM6, EPB41, LOC107055396, MED13L, DLG1, CAPN6, TXLNA, HIVEP1, SPTB, CBX8, MANEA, CAPN5, KLF10,
PROX1, STK39, CLIP4, FHIP2A, LAMA5, AJAP1, ZBTB34, HLF, CCSER1, TMEM108, CACNA1B, ZNF148, BMPR2, EML4, CREB1, SLC10A7, MSRB3, RARB, PRRX1, IGSF9B, SPAG9, RTN4, NDRG4, SMC2, NCBP3,
GABRG1, XKR6, PRMT1, NUMB, TOB1, SLC6A1, CNTN5, NTRK2, NUP133, PLEKHA6, ZNF654, TMEM161B, SNX29, SYT11, RNF44, YIPF4, LIN7A, MIDEAS, PCNX1, CDYL, POU2F1, PRR16, TAOK1

Transcript models since retired from RefSeq, score 80 or more (559):
NM_001031236, XM_003640755, XM_003641244, XM_003641883, XM_003642612, XM_004934455, XM_004934456, XM_004935074, XM_004935191, XM_004935194, XM_004935284, XM_004935286, XM_004935297, XM_004936108, XM_004936109, XM_004936518, XM_004936599, XM_004937021, XM_004937046, XM_004937583, XM_004937687, XM_004937688, XM_004937722, XM_004937723, XM_004937725,
XM_004937731, XM_004937965, XM_004938814, XM_004938815, XM_004939667, XM_004940500, XM_004940501, XM_004940502, XM_004940505, XM_004940506, XM_004940510, XM_004940702, XM_004940785, XM_004942471, XM_004942472, XM_004942473, XM_004942474, XM_004942475, XM_004942477, XM_004942478, XM_004942479, XM_004942480, XM_004942481, XM_004942482, XM_004942486,
XM_004942771, XM_004942813, XM_004942982, XM_004943320, XM_004943321, XM_004943322, XM_004943460, XM_004944723, XM_004945080, XM_004945336, XM_004945338, XM_004945340, XM_004945829, XM_004946265, XM_004947466, XM_004947729, XM_004948063, XM_004949174, XM_004949695, XM_015273860, XM_015273863, XM_015273871, XM_015274146, XM_015274382, XM_015274385,
XM_015274392, XM_015274396, XM_015274401, XM_015274407, XM_015274411, XM_015274425, XM_015274431, XM_015274436, XM_015274440, XM_015274443, XM_015274672, XM_015275255, XM_015275735, XM_015275736, XM_015275891, XM_015275955, XM_015275962, XM_015275963, XM_015275967, XM_015275979, XM_015276006, XM_015276024, XM_015276104, XM_015276127, XM_015276152,
XM_015276182, XM_015276183, XM_015276619, XM_015276819, XM_015277054, XM_015277523, XM_015277530, XM_015277834, XM_015277838, XM_015277946, XM_015278017, XM_015278020, XM_015278243, XM_015278292, XM_015278415, XM_015278417, XM_015278418, XM_015278419, XM_015278420, XM_015278431, XM_015278496, XM_015278518, XM_015278520, XM_015278701, XM_015278735,
XM_015278736, XM_015278738, XM_015278739, XM_015278740, XM_015278742, XM_015278826, XM_015278953, XM_015278976, XM_015278977, XM_015278979, XM_015278981, XM_015279063, XM_015279343, XM_015279350, XM_015279361, XM_015279386, XM_015279387, XM_015279396, XM_015279477, XM_015279485, XM_015279699, XM_015279875, XM_015279888, XM_015279889, XM_015280077,
XM_015280079, XM_015280081, XM_015280082, XM_015280086, XM_015280152, XM_015280154, XM_015280157, XM_015280165, XM_015280166, XM_015280167, XM_015280168, XM_015280169, XM_015280175, XM_015280177, XM_015280178, XM_015280179, XM_015280180, XM_015280182, XM_015280196, XM_015280203, XM_015280251, XM_015280252, XM_015280438, XM_015280483, XM_015280485,
XM_015281313, XM_015281320, XM_015281323, XM_015281325, XM_015281326, XM_015281412, XM_015281413, XM_015281416, XM_015281417, XM_015281443, XM_015281831, XM_015281832, XM_015281833, XM_015281836, XM_015281838, XM_015282415, XM_015282602, XM_015282604, XM_015282606, XM_015282814, XM_015282815, XM_015282943, XM_015282946, XM_015283123, XM_015283165,
XM_015283352, XM_015283438, XM_015283439, XM_015283441, XM_015283442, XM_015283443, XM_015283444, XM_015283445, XM_015283446, XM_015283447, XM_015283448, XM_015283449, XM_015283450, XM_015283456, XM_015283492, XM_015283621, XM_015283761, XM_015283762, XM_015283763, XM_015283765, XM_015283846, XM_015283921, XM_015283993, XM_015284047, XM_015284051,
XM_015284053, XM_015284453, XM_015284454, XM_015284456, XM_015284495, XM_015284496, XM_015284497, XM_015284498, XM_015284499, XM_015284500, XM_015284501, XM_015284502, XM_015284505, XM_015284568, XM_015284574, XM_015284580, XM_015284687, XM_015284688, XM_015284689, XM_015284690, XM_015284937, XM_015284938, XM_015284939, XM_015284940, XM_015284941,
XM_015284942, XM_015285099, XM_015285103, XM_015285152, XM_015285153, XM_015285154, XM_015285434, XM_015285438, XM_015285439, XM_015285483, XM_015286041, XM_015286149, XM_015286151, XM_015286154, XM_015286157, XM_015286169, XM_015286601, XM_015286602, XM_015286603, XM_015286604, XM_015286605, XM_015286606, XM_015286609, XM_015286680, XM_015286943,
XM_015287191, XM_015287192, XM_015287193, XM_015287355, XM_015287456, XM_015287594, XM_015287760, XM_015287902, XM_015287945, XM_015288026, XM_015288100, XM_015288544, XM_015288548, XM_015288554, XM_015288555, XM_015288556, XM_015288652, XM_015288654, XM_015288661, XM_015288662, XM_015288673, XM_015288724, XM_015288730, XM_015288734, XM_015288794,
XM_015288799, XM_015288805, XM_015288813, XM_015289009, XM_015289010, XM_015289087, XM_015289088, XM_015289089, XM_015289090, XM_015289091, XM_015289096, XM_015289276, XM_015289280, XM_015289282, XM_015289283, XM_015289284, XM_015289285, XM_015289286, XM_015289287, XM_015289288, XM_015289289, XM_015289291, XM_015289372, XM_015289373, XM_015289410,
XM_015289425, XM_015289427, XM_015289428, XM_015289465, XM_015289467, XM_015289468, XM_015289621, XM_015289630, XM_015289631, XM_015289633, XM_015289634, XM_015289635, XM_015289636, XM_015289692, XM_015289726, XM_015289938, XM_015289967, XM_015289970, XM_015289971, XM_015289973, XM_015290176, XM_015290375, XM_015290427, XM_015290428, XM_015290433,
XM_015290532, XM_015290534, XM_015290535, XM_015290536, XM_015290537, XM_015290538, XM_015290539, XM_015290540, XM_015290541, XM_015290721, XM_015290722, XM_015290725, XM_015290726, XM_015290742, XM_015290874, XM_015290885, XM_015290911, XM_015290948, XM_015290950, XM_015290952, XM_015291460, XM_015291610, XM_015291611, XM_015291612, XM_015291613,
XM_015291850, XM_015291966, XM_015291967, XM_015291988, XM_015292023, XM_015292067, XM_015292307, XM_015292433, XM_015292438, XM_015292484, XM_015292485, XM_015292486, XM_015292487, XM_015292489, XM_015292490, XM_015292523, XM_015292524, XM_015292547, XM_015292584, XM_015292585, XM_015292586, XM_015292588, XM_015292700, XM_015292761, XM_015292788,
XM_015293090, XM_015293097, XM_015293116, XM_015293118, XM_015293121, XM_015293158, XM_015293204, XM_015293255, XM_015293256, XM_015293257, XM_015293258, XM_015293361, XM_015293455, XM_015293464, XM_015293465, XM_015293830, XM_015293831, XM_015293832, XM_015293881, XM_015293903, XM_015293904, XM_015293906, XM_015293918, XM_015294033, XM_015294037,
XM_015294299, XM_015294302, XM_015294455, XM_015294457, XM_015294589, XM_015294593, XM_015294594, XM_015294595, XM_015294706, XM_015294839, XM_015294840, XM_015294841, XM_015294842, XM_015295250, XM_015295338, XM_015295540, XM_015295541, XM_015295542, XM_015295543, XM_015295544, XM_015295547, XM_015295548, XM_015295615, XM_015295616, XM_015295617,
XM_015295618, XM_015295658, XM_015295738, XM_015295787, XM_015295865, XM_015296167, XM_015296168, XM_015296170, XM_015296171, XM_015296172, XM_015296173, XM_015296176, XM_015296177, XM_015296178, XM_015296180, XM_015296182, XM_015296183, XM_015296185, XM_015296226, XM_015296227, XM_015296236, XM_015296394, XM_015296439, XM_015296683, XM_015296684,
XM_015296685, XM_015297005, XM_015297006, XM_015297009, XM_015297010, XM_015297071, XM_015297072, XM_015297152, XM_015297153, XM_015297154, XM_015297451, XM_015297461, XM_015297558, XM_015297608, XM_015297609, XM_015297610, XM_015297611, XM_015297612, XM_015297613, XM_015297614, XM_015297615, XM_015297616, XM_015297618, XM_015297619, XM_015297620,
XM_015297624, XM_015297625, XM_015297626, XM_015297627, XM_015297629, XM_015297630, XM_015297632, XM_015297633, XM_015297634, XM_015297726, XM_015297727, XM_015297749, XM_015297817, XM_015298388, XM_015298445, XM_015298446, XM_015298447, XM_015298448, XM_015298449, XM_015298451, XM_015298452, XM_015298453, XM_015298454, XM_015298455, XM_015298456,
XM_015298528, XM_015298532, XM_015298535, XM_015298548, XM_015298556, XM_015298560, XM_015298564, XM_015298573, XM_015298594, XM_015298603, XM_015298609, XM_015298613, XM_015298618, XM_015298628, XM_015299064, XM_015299426, XM_015299428, XM_015299431, XM_015299509, XM_015301457, XM_413805, XM_415304, XM_416410, XM_417347, XM_420039,
XM_420249, XM_420736, XM_422176, XM_423746, XM_424781, XM_425161, XM_425221, XM_425704, XM_425806

microRNA: gga-miR-2188-3p
